microRNA: mmu-miR-7083-3p
Species: Mus musculus
Database: DIANA-TarBase v9

Targets supported by HITS-CLIP (1):
Pcyt1b
